# condensed chromosome, centromeric region

Organism: Saccharomyces cerevisiae S288C
Source: Gene Ontology annotations
Aspect: cellular component
Evidence codes: IBA biological aspect of ancestor; IDA direct assay; IEA electronic annotation; IGI genetic interaction; IMP mutant phenotype; IPI physical interaction

The region of a condensed chromosome that includes the centromere and associated proteins, including the kinetochore. In monocentric chromosomes, this region corresponds to a single area of the chromosome, whereas in holocentric chromosomes, it is evenly distributed along the chromosome.

Genes annotated directly (12):
- BUB1 (protein kinase BUB1): located in, IDA PMID:16541024
- CBF2 (Cbf2p): located in, IDA PMID:9407032
- CSE4 (centromeric DNA-binding histone H3-like protein CSE4): located in, IGI with SGD:S000006465 PMID:11063678; IDA PMID:16207811; IDA PMID:23623551
- MIF2 (Mif2p): located in, IDA PMID:9407032; IEA
- NDC80 (kinetochore-associated Ndc80 complex subunit NDC80): located in, IDA PMID:11266451
- NUF2 (kinetochore-associated Ndc80 complex subunit NUF2): located in, IDA PMID:11266451
- PPH22 (phosphoprotein phosphatase 2A catalytic subunit PPH22): located in, IDA PMID:16541024
- REC8 (Rec8p): located in, IDA PMID:10412984; IDA PMID:16357219
- SCM3 (Scm3p): located in, IPI with CSE4 PMID:17548816; IDA PMID:17569568; IDA PMID:17574026
- SGO1 (Sgo1p): located in, IDA PMID:14730319; IDA PMID:16357219; IDA PMID:28980861; IMP PMID:28980861; 1 more
- SPO13 (Spo13p): located in, IDA PMID:15620645
- YCS4 (condensin subunit YCS4): is active in, IBA

Further genes annotated to more specific terms (71):
STU1, DAD4, KIP3, DUO1, KIP1, CBF1, CMG1, CTF19, BUB3, SLX8, CIN8, YBP2, MAD2, WIP1, HSK3, CTF13, MHF1, CTF3, AME1, OKP1, BIK1, FIN1, LRS4, SPT4, DAD1,
CNN1, CRM1, CHL4, DAD2, RIO1, SPC24, NKP2, CEP3, GLC7, CDC5, DSL1, HRR25, DAD3, KRE28, PAT1, DAM1, SKP1, MTW1, HHT2, STU2, BIR1, NKP1, HHT1, MAM1, SLK19,
NSL1, NNF1, PLC1, SPC105, IML3, MAD1, SPC34, MPS1, ASK1, SPC25, MCM21, SPC19, MCM16, IPL1, RTS1, MCM22, DSN1, MHF2, CSM1, KAR9, ULS1

Identifier: GO:0000779
Synonyms: condensed chromosome, centric region
Parent terms: is a chromosome, centromeric region; part of condensed chromosome
Child terms with annotated genes: kinetochore (78)
